Organism: Caenorhabditis elegans
Source: Alliance of Genome Resources disease annotations
Evidence codes: IEA electronic annotation

Associated genes (2):
- snb-2 (V-SNARE coiled-coil homology domain-containing protein): implicated via orthology, IEA based on VAMP1 (Hsa)
- snb-1 (Synaptobrevin-1): implicated via orthology, IEA based on VAMP1 (Hsa)

Disease: spastic ataxia 1
A spastic ataxia characterized by early-onset cerebellar ataxia, spasticity, pyramidal syndrome and peripheral neuropathy, has material basis in autosomal dominant inheritance of heterozygous mutation in the VAMP1 gene on chromosome 12p13.
Identifier: DOID:0050772
Synonyms: spastic ataxia 1, autosomal dominant; SPAX1
Parent terms: is a autosomal dominant disease; is a spastic ataxia; is a hereditary spastic paraplegia
